Experiment (factor, PMID, method, cell type, species): CEBPB 20176806 CHIPSEQ THIOMACROPHAGE MOUSE
Species: Mus musculus (genes given as human orthologs)
Database: ChEA3, literature ChIP-seq library
Content: genes bound by the factor in one published ChIP-seq study

Putative targets (1305):
ABCA2, ABCC3, ABHD15, ABHD3, ABHD5, ABTB2, ACBD4, ACHE, ACKR1, ACOXL, ACTA2, ACTR3, ACY1, ADAM1B, ADAMTS6, ADAMTS7, ADAMTSL5, ADCY9, ADGRE4P, ADGRF4, ADH4, ADIPOQ, ADIPOR1, ADORA2B, ADPRS,
ADRB2, AFG2A, AGBL3, AGBL5, AGER, AGPAT1, AGPAT5, AHNAK, AIM2, AIP, AKNA, ALDH3B1, ALKBH5, ALLC, ALOX12, ALOXE3, ALPK3, AMBP, AMD1, AMER2, AMT, AMZ2, ANAPC1, ANAPC11, ANK1,
ANK2, ANKRD34C, ANKRD40, ANKRD42, ANKRD45, ANKRD49, ANKRD52, ANKRD6, ANLN, ANO6, ANP32E, ANXA3, ANXA6, ANXA9, AP2B1, AP2M1, APOBEC1, APOF, APP, APPBP2, AQP12A, AQP3, AQP8, AQP9, ARF5,
ARHGAP26, ARHGAP27, ARHGAP45, ARHGEF11, ARHGEF2, ARHGEF28, ARID3A, ASAP1, ASGR2, ASH1L, ASPG, ASXL2, ATAD5, ATCAY, ATF3, ATF4, ATG4D, ATMIN, ATOH7, ATP11A, ATP13A2, ATP13A3, ATP2B1, ATP5IF1, ATP6V1C1,
ATP6V1F, ATP8A2, AURKB, AVPI1, AZGP1, AZIN1, B3GNT2, B3GNT3, B4GALT3, B4GALT6, B9D1, BACE1, BACE2, BAD, BAHD1, BAIAP2, BAIAP2L1, BATF2, BATF3, BCCIP, BCL2L1, BCL2L10, BCL2L13, BCL6B, BCO2,
BEST1, BGLAP, BHLHE23, BHLHE41, BIN1, BRD2, BRF2, BTBD17, BTBD2, BTN1A1, BTN2A2, C12orf57, C1QTNF1, C1QTNF4, C1RL, C1S, C2CD4C, C4B, CACNA1S, CACNA2D3, CACNB1, CACYBP, CADM3, CALB2, CALCA,
CAMTA2, CANT1, CAPN11, CAPN2, CAPRIN2, CAPZA2, CARM1, CARMIL1, CARMIL2, CARNS1, CASP1, CASP4, CASP6, CATSPER4, CAVIN1, CBFA2T3, CBR1, CBX1, CBX4, CBX8, CCDC122, CCDC158, CCDC28B, CCDC69, CCDC86,
CCDC88A, CCL1, CCL2, CCL4, CCL7, CCNB1, CCNDBP1, CCNF, CCR3, CCT4, CCT7, CD28, CD300A, CD300C, CD300LB, CD302, CD47, CD79B, CD9, CDC25A, CDC25B, CDC42SE1, CDC6, CDCA2, CDCA5,
CDH15, CDH16, CDH23, CDH3, CDK17, CDK2AP2, CDKN3, CDNF, CDO1, CEBPB, CEBPE, CELA1, CELA2A, CELF5, CEMIP2, CENPU, CEP170, CFL1, CGREF1, CHCHD6, CHD2, CHIA, CHPT1, CHRM3, CHRNA9,
CHST12, CHST3, CHST5, CHURC1, CIMIP2B, CISH, CIZ1, CKAP2L, CLASP1, CLCF1, CLCNKA, CLDN23, CLEC12A, CLEC12B, CLEC4D, CLEC4E, CLEC5A, CLIC6, CLN8, CLPS, CMAS, CMTR1, CNIH4, CNOT8, CNP,
CNPY2, CNR2, COG8, COL10A1, COL1A1, COL23A1, COL27A1, COL7A1, COMMD5, COPS4, COQ2, COQ8A, COQ8B, COQ9, CORO1B, COX15, COX6A1, COX7A2, CPEB4, CREB3L3, CREB5, CREG2, CRIPTO, CRYGD, CS,
CSF2RB, CSGALNACT1, CSNK1G1, CSNK2A2, CTDNEP1, CTNNBIP1, CTRL, CTSK, CTU2, CUEDC2, CUL2, CWF19L2, CXCL16, CXCR1, CXCR5, CXCR6, CYB561A3, CYP17A1, CYRIB, CYTIP, DAXX, DBNL, DCAF15, DCLRE1C, DCUN1D3,
DDIT3, DEGS1, DENND6B, DERL2, DGAT1, DGKZ, DHPS, DHRS13, DHRS2, DHRS7B, DIO3, DIRAS2, DLC1, DLGAP2, DLGAP4, DLX2, DMP1, DNAAF10, DNAH1, DNAJC28, DNAJC5, DNAJC7, DNASE1L2, DNMT1, DOCK5,
DOCK8, DPEP2, DPP3, DPP8, DPYS, DQX1, DRAM1, DRG2, DSE, DSPP, DTL, DTNBP1, DTX4, DUOX1, DUOXA1, DUSP1, DUSP12, DUSP16, DUSP28, DVL2, DYNLRB1, DYNLT2B, DYRK3, DZIP1, EBAG9,
EBF3, ECEL1, ECSCR, EEIG1, EFEMP2, EFNA2, EGR2, EHD1, EIF2AK2, EIF2AK3, EIF2AK4, EIF3B, EIF3G, EIF3J, EIF4A1, ELAVL3, ENKUR, ENO3, ENPP4, ENTPD7, ENY2, EPAS1, EPHB3, EPHB4, EPM2AIP1,
EPS8L1, ETV6, EVA1B, EVI2A, EVI5L, EWSR1, EXOC6, EXOSC4, EXTL1, F10, F7, FABP12, FABP5, FABP9, FADS1, FAIM2, FAM120A, FAM3B, FAM53A, FAM76A, FANCA, FANCL, FAS, FBLIM1, FBXL12,
FBXL21P, FBXL6, FBXO22, FBXO24, FBXO34, FBXO41, FBXO47, FBXO48, FCGR2B, FCRLA, FDXR, FEN1, FGD4, FGFBP3, FGL2, FLRT3, FLYWCH1, FMNL1, FMNL2, FNBP1L, FNIP2, FOSL1, FOXJ1, FOXL2, FOXO1,
FOXO3, FPGS, FRG1, FRMD8, FSCN2, FXYD4, FYB1, FYCO1, FZD7, GABARAP, GABARAPL1, GABPB2, GADD45A, GADD45G, GALNT10, GALNT14, GAN, GANC, GAPDH, GAR1, GARIN1A, GART, GAS2L3, GAS7, GATA5,
GBGT1, GBP2, GBP4, GCC2, GCHFR, GCNT1, GCNT2, GCNT3, GEMIN8, GFM1, GFPT1, GFRA1, GGA1, GGA3, GJA10, GLDC, GLTP, GNA13, GNAI3, GNAQ, GNAT2, GNB3, GNG3, GON4L, GP5,
GPBAR1, GPC3, GPM6B, GPR137C, GPR3, GPR61, GPR84, GPRC5C, GPSM1, GPT, GRAMD2A, GRB2, GRIN3B, GRINA, GRIP2, GRK2, GSDMA, GSN, GSTK1, GSTM2, GTF2B, GTF2E2, GTF2H4, GTF3C2, GUCY2C,
H2BP2, H3C8, HAAO, HABP4, HARS1, HAX1, HCAR2, HCRT, HDHD3, HES5, HES7, HEXIM2, HGF, HHEX, HJV, HM13, HMG20B, HMGB1, HMGCS2, HNRNPF, HNRNPK, HNRNPUL2, HS3ST2, HSD17B2, HSD17B8,
HTRA2, HVCN1, ICA1L, IFI30, IFRD2, IFT20, IFT57, IGF2BP2, IGFBP7, IGSF9, IKZF1, IL10, IL10RA, IL15RA, IL17B, IL17RE, IL1R1, IL20RB, IL27RA, IL3, IL36RN, ING1, ING3, INPP4B, INPP5K,
INSRR, IP6K3, IQCC, IRAG1, IRF5, IRGM, ISLR2, ITGA7, ITGA8, ITGB2, ITM2B, ITPKB, ITPRIP, ITPRIPL1, ITSN1, JMJD6, JMJD8, JPH2, KANK3, KCNAB3, KCNE2, KCNK5, KCNN3, KCTD5, KDM6B,
KDR, KGD4, KHK, KIF1B, KLF6, KLHDC10, KLHDC9, KLHL23, KLHL27, KMT2B, KNG1, KRAS, LAMP1, LARP1, LARP4B, LCP2, LDB1, LECT2, LFNG, LILRB3, LILRB4, LIME1, LIN28A, LIN54, LIPC,
LMAN1L, LMNB2, LMO4, LOXL3, LPXN, LRRC8C, LRRK1, LTA4H, LTBP4, LUC7L, LY6E, LYN, LYRM7, LYST, LZIC, MAEA, MAGOHB, MALAT1, MAML1, MAN1B1, MAN1C1, MANBAL, MAP3K11, MAP3K14, MAP3K3,
MAP4K2, MAP4K5, MAPRE3, MARVELD1, MARVELD3, MATN3, MATN4, MBD2, MC1R, MCAM, MDFIC, MDK, MED20, MED30, MED9, MERTK, MET, METRNL, METTL13, MEX3B, MGAT5, MGRN1, MIF4GD, MIGA2, MIP,
MIR103A2, MIR130B, MIR135B, MIR142, MIR185, MIR186, MIR21, MIR22, MIR29A, MIR379, MIR499A, MIR504, MIR511, MIR543, MIR758, MIS12, MKS1, MLEC, MLLT1, MLLT11, MLXIP, MMP12, MMP13, MMP21, MMP27,
MMP28, MMP8, MNAT1, MNT, MPG, MPHOSPH9, MPO, MPZL2, MRC1, MRGPRX2, MRPL11, MRPL21, MRPL28, MRPL33, MRPL35, MRPL55, MRPS10, MRPS18A, MS4A7, MTBP, MTERF2, MTHFD1L, MTMR11, MTMR4, MTMR6,
MTO1, MTRF1L, MXI1, MXRA7, MYB, MYCBPAP, MYD88, MYL6, MYL6B, MYO1A, MYO1C, MYO1E, MYO1G, NAA25, NAA80, NAE1, NAGLU, NAGS, NAP1L1, NARS1, NASP, NAT10, NAXD, NBEAL2, NCF4,
NCKAP1L, NCKIPSD, NCOA6, NDRG3, NDRG4, NDST1, NDUFA11, NDUFS8, NEAT1, NECTIN4, NEPNP, NEU2, NEURL4, NF1, NFAT5, NFE2, NFKBIL1, NGEF, NHERF1, NHLH1, NHLH2, NIBAN2, NIFK, NINJ1, NKD2,
NLRP3, NLRP5, NME2, NMNAT1, NOD1, NOD2, NOL7, NOS2, NOTCH1, NOTCH3, NPAS2, NPHS2, NPL, NPTN, NPY, NQO2, NR3C1, NR4A3, NT5C, NT5C3A, NUAK1, NUDC, NUDT15, NUFIP2, OGFOD2,
OGG1, OLR1, OOEP, ORM2, OS9, OSBPL8, OSCAR, OSM, OVOL2, OXCT1, OXR1, P2RX3, P4HA1, PABPC1L, PAPLN, PAQR7, PCBP2, PCDHGA5, PCDHGC4, PCID2, PCK1, PCSK1, PCSK7, PCSK9, PCYOX1,
PDC, PDCD1LG2, PDE6H, PDHX, PDIA4, PDLIM4, PDRG1, PDS5A, PDXP, PEDS1, PEF1, PELI1, PER1, PEX2, PEX3, PFDN5, PGK1, PGLYRP4, PHB1, PHF12, PHF14, PHF23, PHGDH, PHLDA1, PHOSPHO1,
PI15, PIGM, PIGV, PIGW, PIGX, PIK3R5, PIM3, PIP5K1C, PIP5KL1, PISD, PITPNA, PITPNM1, PIWIL4, PLA2G2E, PLA2G3, PLD1, PLD2, PLEK, PLEKHF2, PLEKHG6, PLEKHH1, PLEKHM1, PLEKHO1, PLPBP, PLXNA1,
PM20D1, PNMA3, PNPT1, POLD4, POLDIP3, POLE, POLR1A, POLR3GL, POLRMT, POM121, PPA1, PPAN, PPARGC1B, PPIA, PPIL6, PPIP5K2, PPME1, PPP1R13B, PPP1R14B, PPP1R14D, PPP2R3C, PPRC1, PRCP, PRKD3, PRND,
PROX2, PRR11, PRR13, PRR15L, PRR3, PRSS23, PRSS45P, PRTN3, PSAP, PSMB6, PSMD9, PSME3IP1, PTGES, PTGIS, PTMS, PTP4A1, PTPN13, PTPN2, PTPRO, PXYLP1, PYGB, PYGO1, PYM1, QTRT1, RAB17,
RAB1A, RAB20, RAB29, RAB37, RAB3IL1, RAB42, RAB43, RAB4A, RAB8B, RAC1, RAD51D, RAPGEF6, RAPSN, RASGRP2, RAVER1, RBKS, RBM34, RBM47, RBP7, RBPMS2, RCC1, RCC2, RCHY1, RCN1, RCN2,
RD3, RDH11, RECQL5, REEP5, RELA, RELL1, RET, RETREG3, RFX2, RGS1, RGS19, RHBDL1, RHOBTB3, RHOH, RHOT1, RND1, RNF166, RNF180, RNF24, RNF26, RNFT2, ROCK2, ROMO1, ROR1, RPE,
RPIA, RPL10A, RPL3L, RPN1, RPRD1B, RPRD2, RPS14, RPS19BP1, RPS24, RRP1, RTN4, RTN4RL1, RTP2, RUFY1, RUFY4, RUNX1, RXRB, S100A4, S100PBP, S1PR4, SACK1F, SALL1, SAXO6, SCARB1, SCARNA6,
SCGB1A1, SCIN, SCN3B, SCO1, SCOC, SCTR, SDCBP, SDHAF2, SDHAF3, SDK2, SDR42E1, SEC14L5, SEC16A, SECISBP2, SELENOP, SELL, SEMA3B, SEMA3F, SEMA3G, SEMG1, SENP2, SENP3, SERPINA12, SERPINA9, SERPINB2,
SERPINB5, SERPINB7, SERPINC1, SERPINI1, SET, SETD5, SETDB1, SF1, SF3B4, SGSH, SGTB, SH2D2A, SH3BP5L, SH3GL3, SH3PXD2B, SHD, SHISA5, SIGLEC1, SIN3B, SIPA1, SIPA1L3, SKI, SLAMF9, SLC16A10, SLC1A2,
SLC20A1, SLC22A7, SLC25A11, SLC25A24, SLC25A25, SLC25A45, SLC26A2, SLC29A3, SLC30A2, SLC35A4, SLC35G2, SLC35G3, SLC38A10, SLC38A2, SLC39A7, SLC3A2, SLC46A2, SLC4A9, SLC61A1, SLC6A18, SLC6A4, SMAD3, SMARCA5, SMARCC2, SMARCD1,
SMARCD2, SMCR8, SMYD3, SNAPC2, SNAPC5, SNHG12, SNORA21, SNORD2, SNORD64, SNORD7, SNORD83B, SNORD87, SNORD90, SNRPC, SNRPE, SNX20, SNX22, SOAT1, SOAT2, SON, SOX6, SP140, SPAG4, SPATA7, SPATC1,
SPDL1, SPIC, SPINT4, SPON1, SRF, SRPK1, SRPRB, SRRM2, SRSF3, SRSF9, SSB, SSH2, SSH3, SST, ST3GAL4, ST6GAL1, ST7, STAMBPL1, STAR, STAT4, STAT6, STBD1, STK11, STK36, STOX2,
STX11, STXBP6, SYNC, SYNDIG1L, SYNJ2BP, SYT11, TAF15, TAF1B, TAF1D, TAF5L, TAFA3, TAGLN, TARS2, TATDN2, TATDN3, TBC1D10C, TBC1D14, TBC1D22A, TBC1D23, TBC1D5, TBC1D8, TBX21, TBXAS1, TCF12, TCF25,
TCN2, TDRD7, TDRD9, TEKT3, TEX14, TFEB, TFEC, TFRC, TGFB2, TGFBR1, TGFBR3, TGIF1, TGM1, TGM5, THBD, THBS1, THOC1, THRA, THUMPD2, TIGD4, TIMM22, TLE5, TLR1, TLX2, TMBIM6,
TMC8, TMCC1, TMCC3, TMED7, TMEM109, TMEM115, TMEM121B, TMEM126B, TMEM134, TMEM144, TMEM216, TMEM229B, TMEM231, TMEM53, TMEM72, TMIGD1, TMOD3, TMPO, TMPRSS7, TMPRSS9, TMX4, TNFAIP3, TNFAIP8, TNFRSF11A, TNFRSF1A,
TNFSF12, TNFSF13B, TNFSF15, TNIP1, TNIP2, TNNC1, TNRC6B, TNXB, TOMM20, TOMM20L, TOMM6, TPPP, TPSB2, TPT1P1, TRA2A, TRAPPC4, TREM2, TREX2, TRIAP1, TRIB1, TRIM14, TRIM16, TRIM46, TRIM75, TRIM8,
TRIO, TRMT10A, TRMU, TRPV2, TSLIG1, TSPO, TSPOAP1, TSPYL3, TST, TTC19, TTC24, TTC33, TTC39A, TTC39C, TTC9C, TTL, TUBA1A, TUBA1B, TUBA1C, TUBD1, TULP4, TWF2, TXLNA, TXNRD3, TYW2,
UBASH3B, UBB, UBE2N, UBE2V1, UBE4B, UBL3, UBTD1, UBXN1, UCK2, UGP2, UGT1A1, UGT1A10, UGT1A9, UNC45B, UNC5A, UNC93B1, UNK, UQCC1, UROS, USF1, USP21, USP27X, USP48, UTP4, VAMP5,
VANGL1, VASH2, VASN, VEPH1, VIM, VMP1, VOPP1, VPS11, VPS28, VPS35, VPS37C, VSIG8, VWA3A, VWF, WDR11, WDR18, WDR19, WDR24, WDR31, WDR70, WDR90, WDSUB1, WEE1, WFDC11, WIPF2,
XBP1, XIST, XKR7, XPA, XPO5, YBX2, YTHDF1, ZAP70, ZBTB1, ZBTB25, ZC3H14, ZDHHC18, ZDHHC5, ZER1, ZFP14, ZFPM1, ZFR2, ZHX1, ZHX2, ZKSCAN3, ZMAT5, ZMYND8, ZNF18, ZNRF2, ZP3,
ZRANB3, ZRSR2P1, ZSCAN10, ZZEF1, ZZZ3
